GO term: retinoic acid binding
Species: Homo sapiens
Database: Gene Ontology annotations
Description: Binding to retinoic acid, 3,7-dimethyl-9-(2,6,-trimethyl-1-cyclohexen-1-yl)-2,4,6,8-nonatetraenoic acid.
Identifier: GO:0001972
Parent terms: is a retinoid binding; is a monocarboxylic acid binding
Aspect: molecular function
Evidence codes: IBA biological aspect of ancestor; IC inferred by curator; IDA direct assay; IEA electronic annotation; IPI physical interaction; ISS sequence or structural similarity; NAS non-traceable author statement

Genes annotated directly (20):
- CRABP2 (cellular retinoic acid binding protein 2): enables, IBA; IEA
- LCN12 (lipocalin 12): enables, ISS
- UGT1A3 (UDP glucuronosyltransferase family 1 member A3): enables, IDA PMID:20308471
- NR2F2 (nuclear receptor subfamily 2 group F member 2): enables, IDA PMID:18798693; IBA
- CYP26C1 (cytochrome P450 family 26 subfamily C member 1): enables, IDA PMID:14532297; IEA
- SERPINA5 (serpin family A member 5): enables, IDA PMID:11722589
- IGF2R (insulin like growth factor 2 receptor): enables, IEA
- UGT1A9 (UDP glucuronosyltransferase family 1 member A9): enables, IDA PMID:20308471
- RXRA (retinoid X receptor alpha): enables, IDA PMID:18690216; IDA PMID:19043829
- LRAT (lecithin retinol acyltransferase): enables, IEA
- UGT1A1 (UDP glucuronosyltransferase family 1 member A1): enables, IDA PMID:20308471
- RARA (retinoic acid receptor alpha): enables, IDA PMID:2825025
- CRABP1 (cellular retinoic acid binding protein 1): enables, IBA; IEA
- UGT1A8 (UDP glucuronosyltransferase family 1 member A8): enables, IC PMID:20308471
- CYP26A1 (cytochrome P450 family 26 subfamily A member 1): enables, IDA PMID:10823918
- FABP5 (fatty acid binding protein 5): enables, IEA
- UGT1A7 (UDP glucuronosyltransferase family 1 member A7): enables, IDA PMID:20308471
- CYP27C1 (cytochrome P450 family 27 subfamily C member 1): enables, IDA PMID:27059013; IBA
- CYP26B1 (cytochrome P450 family 26 subfamily B member 1): enables, IDA PMID:10823918; IEA
- CYP2W1 (cytochrome P450 family 2 subfamily W member 1): enables, IDA PMID:26936974

Shown not to apply (7):
- UGT1A4 (UDP glucuronosyltransferase family 1 member A4): enables, IDA PMID:20308471
- UGT2B15 (UDP glucuronosyltransferase family 2 member B15): enables, IDA PMID:20308471
- UGT2B17 (UDP glucuronosyltransferase family 2 member B17): enables, IDA PMID:20308471
- UGT2B7 (UDP glucuronosyltransferase family 2 member B7): enables, IDA PMID:20308471
- UGT1A6 (UDP glucuronosyltransferase family 1 member A6): enables, IDA PMID:20308471
- UGT2B4 (UDP glucuronosyltransferase family 2 member B4): enables, IDA PMID:20308471
- UGT1A10 (UDP glucuronosyltransferase family 1 member A10): enables, IDA PMID:20308471

Complexes and other annotated entities (8):
- RXRalpha-LXRalpha nuclear hormone receptor complex: enables, IPI PMID:7744246
- RARalpha-NCOA1 activated retinoic acid receptor complex: enables, NAS PMID:8380496
- RXRalpha-RXRalpha retinoic acid receptor complex: enables, IDA PMID:1309942
- RARalpha-NCOA2 activated retinoic acid receptor complex: enables, NAS PMID:8380496
- RXRalpha-RARalpha retinoic acid receptor complex: enables, NAS PMID:10698945
- RXRbeta-LXRbeta nuclear hormone receptor complex: enables, NAS PMID:25271621
- RXRalpha-RARalpha-NCOA2 retinoic acid receptor complex: enables, IPI PMID:21152046
- RXRalpha-NCOA2 activated retinoic acid receptor complex: enables, IDA PMID:21049972
